Organism: Aspergillus nidulans FGSC A4
Source: Gene Ontology annotations
Aspect: molecular function
Evidence codes: IEA electronic annotation; ISS sequence or structural similarity

Genes annotated directly (2):
- ANIA_03834 (uncharacterized protein): enables, IEA
- swr1 (protein swr1): enables, ISS

GO term: ATP-dependent H2AZ histone chaperone activity
A histone chaperone that mediates the exchange of histone H2A-H2B dimer and histone H2AZ-H2B dimers in a nucleosome, driven by ATP hydrolysis. Some chaperones insert H2AZ-H2B dimers and remove H2A-H2B, while others do the opposite.
Identifier: GO:0140849
Synonyms: ATP-dependent H2A.Z histone chaperone activity
Parent terms: is a ATP-dependent histone chaperone activity
